Organism: Homo sapiens
Source: Harmonizome dataset GeneSigDB Published Gene Signatures
Set type: PubMedID
Association: gene-PubMedID associations by PubMedID of publication reporting gene signature
Measurement: association by data aggregation

Genes (65):
- IL6ST (interleukin 6 cytokine family signal transducer)
- NR4A3 (nuclear receptor subfamily 4 group A member 3)
- RASEF (RAS and EF-hand domain containing)
- MAT2A (methionine adenosyltransferase 2A)
- B3GNT5 (UDP-GlcNAc:betaGal beta-1,3-N-acetylglucosaminyltransferase 5)
- HSPD1 (heat shock protein family D (Hsp60) member 1)
- AQP4 (aquaporin 4)
- SEC61A1 (SEC61 translocon subunit alpha 1)
- ATP6V0D2 (ATPase H+ transporting V0 subunit d2)
- GABPB2 (GA binding protein transcription factor subunit beta 2)
- NFASC (neurofascin)
- CTNNA1 (catenin alpha 1)
- C1S (complement C1s)
- SRPRA (SRP receptor subunit alpha)
- ADAMTS1 (ADAM metallopeptidase with thrombospondin type 1 motif 1)
- FGG (fibrinogen gamma chain)
- TOP1 (DNA topoisomerase I)
- RAB12 (RAB12, member RAS oncogene family)
- ADGRF1 (adhesion G protein-coupled receptor F1)
- MCL1 (MCL1 apoptosis regulator, BCL2 family member)
- SOD2 (superoxide dismutase 2)
- RHOB (ras homolog family member B)
- EIF1 (eukaryotic translation initiation factor 1)
- HOXC8 (homeobox C8)
- ITGB6 (integrin subunit beta 6)
- ZFP36L2 (ZFP36 like 2 zinc finger CCCH-type)
- ANK2 (ankyrin 2)
- HAS1 (hyaluronan synthase 1)
- CCL20 (C-C motif chemokine ligand 20)
- MATR3 (matrin 3)
- MET (MET proto-oncogene, receptor tyrosine kinase)
- ITLN1 (intelectin 1)
- SUPT16H (SPT16 homolog, facilitates chromatin remodeling subunit)
- SERPINB2 (serpin family B member 2)
- MVD (mevalonate diphosphate decarboxylase)
- UFM1 (ubiquitin fold modifier 1)
- AHRR (aryl hydrocarbon receptor repressor)
- WDR1 (WD repeat domain 1)
- MYH11 (myosin heavy chain 11)
- AZGP1 (alpha-2-glycoprotein 1, zinc-binding)
- RNF125 (ring finger protein 125)
- APOL6 (apolipoprotein L6)
- PGS1 (phosphatidylglycerophosphate synthase 1)
- ZNF649 (zinc finger protein 649)
- DDX3X (DEAD-box helicase 3 X-linked)
- PRKG1 (protein kinase cGMP-dependent 1)
- IQGAP1 (IQ motif containing GTPase activating protein 1)
- FOLH1 (folate hydrolase 1)
- CAMKK2 (calcium/calmodulin dependent protein kinase kinase 2)
- FER (FER tyrosine kinase)
- ACTR2 (actin related protein 2)
- DUSP1 (dual specificity phosphatase 1)
- FKBP5 (FKBP prolyl isomerase 5)
- EPAS1 (endothelial PAS domain protein 1)
- TTC3 (tetratricopeptide repeat domain 3)
- ENG (endoglin)
- STC1 (stanniocalcin 1)
- USP10 (ubiquitin specific peptidase 10)
- MAPKAPK2 (MAPK activated protein kinase 2)
- SERPINE1 (serpin family E member 1)
- BTG2 (BTG anti-proliferation factor 2)
- CYP1A1 (cytochrome P450 family 1 subfamily A member 1)
- IGLJ3 (immunoglobulin lambda joining 3)
- AGTR2 (angiotensin II receptor type 2)
- FUS (FUS DNA/RNA binding protein)

Set: 17724461-Table2
Study: PMID:17724461
Link: http://genesigdb.org/genesigdb/signaturedetail.jsp?signatureId=17724461-Table2
